# spine apparatus membrane (GO:0098897)

Organism: Mus musculus
Source: miEAA, GO Annotations indirect mature

microRNAs (17):
mmu-miR-130a-3p mmu-miR-148b-3p mmu-miR-130b-3p mmu-miR-9-5p mmu-miR-467f mmu-miR-466q mmu-miR-152-3p mmu-miR-128-3p mmu-miR-466f-3p mmu-miR-19a-3p mmu-miR-669c-3p mmu-miR-301b-3p mmu-miR-672-3p mmu-miR-301a-3p mmu-miR-148a-3p mmu-miR-451a mmu-miR-19b-3p
